Gene set: Cholestasis
Species: Homo sapiens
Database: Harmonizome dataset WikiPathways Pathways 2024
Link: https://www.wikipathways.org/pathways/WP5238.html
Set type: pathway
Association: protein-pathway associations from curated pathways
Measurement: association by literature curation

Genes (19):
NR1H4, SLCO1A2, ABCC3, SCARB1, ABCG5, SLC10A1, SLC22A1, ABCC2, EPHX1, NR1I3, ABCC4, ABCB4, ATP8B1, ABCB11, ABCG8, LDLR, HMGCR, TJP2, RXRA
